# ZNF559 (zinc finger protein 559)

Organism: Homo sapiens
Source: ChEA3 tissue library, other lower GI
Content: genes co-expressed with the factor in samples of this tissue

Co-expressed genes (300):
ZNF493, GPR137C, NKTR, ZNF37BP, NSD3, NXNL2, SPICE1, MTAP, N4BP2L2, PHIP, ZNF678, ZNF43, ANGEL2, ZNF37A, SCAF11, ICE2, ZNF736, ZFYVE16, ZNF254, MMS22L, SPATA6, MRE11, HACE1, CFAP69, RUFY2,
PGBD2, TEX35, TRA2B, CEP43, ZNF292, ODF2L, PCM1, TECRL, CEP135, GEN1, GGNBP1, FZD3, ASB4, ALG10B, ZBTB37, PUS7L, ZNF100, ANKRD26, CYP46A1, PPIP5K2, CTD-2554C21.2, LECT2, TUT4, ZNF680, HOOK3,
INTU, ZNF197, ZNF235, ZNF638, S100PBP, TRDMT1, XRCC2, EFHC1, CHMP1B2P, MDM4, B3GAT1, FGF13, CCDC66, RP11-749H20.3, TAS2R64P, CAPS2, ZPBP2, RGS17, ZNF480, CARF, WFDC11, ZMYM2, RBM41, TOGARAM1, ZNF780B,
TRIM13, ZNF709, E2F5, MRPL42, PTPN4, ATXN3, TBC1D32, KCNV1, TRIM33, ZNF441, AC000367.1, DGKH, ZNF66, CLN5, ZNF280D, ELP2, ZNF782, BRWD1, ATRX, ZFP30, EIF4E, THOC1, TRMT9B, DELEC1, ZDHHC15,
SHPRH, ZNF562, AEBP2, OXR1, ATR, PCNX4, TYW5, CLHC1, PLEKHA5, GCSAML, RFX3, MON2, SENP7, MAP3K1, PIK3C3, CPN2, TPRXL, CPLANE1, TRAPPC3L, AGO3, HTRA4, PIAS2, MATR3, PTBP2, EFCAB13,
ZNF670-ZNF695, ZNF708, ZNF431, BDP1, CEP85L, DZIP3, ZNF84, ACVR2B, NPAP1, RIF1, RP11-64D22.1, CACUL1, PRDM5, ESCO1, CCDC169, ZKSCAN1, HSPBAP1, ZNF737, KIAA1958, CDH12P2, ZNF626, LHFPL5, CH17-64J14.4, RAD51B, ZNF714,
KATNAL2, ZNF268, ATM, MPHOSPH9, TMC2, PFN1P2, GOLGB1, BBIP1, CCDC171, KANSL1L, RP11-536C10.3, SPEF2, AL596220.1, U2SURP, PHC3, G2E3, SENP6, ZNF107, RGR, AP002962.1, DDHD1, NAA15, ZNF264, RUFY3, SP4,
MIS18BP1, LINC02898, SUPT20H, ATF7IP, ZNF799, ZNF780A, ZNF207, ATAD2B, KLHL7, OR11A1, SLFN12L, CHML, FAM111B, EFCAB7, NPHP3, UGGT2, CEP57L1, ZNF93, SERPINA10, ZNF451, TAS2R19, SMC5, CACNB4, DNM1L, SRD5A1,
USP37, ZNF594, RP11-255H23.2, RANBP2, FAM169A, TAS2R14, ADAM28, TIA1, HIBCH, CPAP, CLK4, TPR, ZNF141, RNF180, ZNF519, INTS6, TRPS1, ZNF667, BCLAF1, ZNF333, HERC4, POTEC, MTF2, BAZ2B, ZSCAN30,
TET2, ZNF429, ZNF595, BNIP3P40, SLC39A10, AP000866.1, AC073052.1, USP33, DNAH14, PHF20L1, NPAT, DNTTIP2, RBM26, SMC6, RPS4XP5, ZNF772, ZBTB44, SPATA17, FAM185BP, DHX36, ZNF841, DYNAP, ICA1L, MDM2, RP11-453N18.1,
DMTF1, RC3H1, CEP97, NAA16, SESN3, ZNF615, SCAI, IQCF3, TPH2, MLH3, SPATA31G1, SPRY3, IFT80, MYLK3, ZNF510, TAS2R20, HECTD2, TAS2R31, RP11-484L7.2, UBN2, ZBED8, ADAM22, RICTOR, CEP290, CCNC,
RP11-47I22.4, KRR1, CHD1, TAS2R15P, ZNF397, SF3B1, SFPQ, SPATA6L, FCRL5, VPS50, IGFL4, NAA25, NUDT13, ZNF644, AC002400.1, SHOC1, ALG11, RFTN2, KIAA0825, SMARCAD1, CCNT2, KRR1P1, WDR35, SUV39H2, APPBP2
